nuclear body
Homo sapiens, Gene Ontology annotations

Membraneless organelle present in the nucleoplasm and usually visible by confocal microscopy.

Identifier: GO:0016604
Parent terms: is a intracellular membraneless organelle; part of nucleoplasm
Child terms with annotated genes: PML body (108); interchromatin granule (5); cleavage body (2); Gemini of Cajal bodies (11); nuclear ribonucleoprotein granule (469)
Aspect: cellular component
Further genes annotated only to more specific terms: 490
Evidence codes: HDA high-throughput direct assay; IBA biological aspect of ancestor; IDA direct assay; IEA electronic annotation; IPI physical interaction; ISS sequence or structural similarity; TAS traceable author statement

Genes annotated directly (32):
- SUMO1 (small ubiquitin like modifier 1): located in, IDA; IDA PMID:24651376
- MTDH (metadherin): located in, IDA PMID:19648967
- RREB1 (ras responsive element binding protein 1): located in, TAS PMID:9305772
- DHX9 (DExH-box helicase 9): located in, IDA PMID:28221134
- DAZAP2 (DAZ associated protein 2): located in, IDA PMID:33591310; IEA
- FLYWCH1 (FLYWCH-type zinc finger 1): located in, IDA; IDA PMID:33924684
- MDM2 (MDM2 proto-oncogene): colocalizes with, IDA PMID:10360174
- GEMIN5 (gem nuclear organelle associated protein 5): located in, IDA; IDA PMID:11714716
- ZBTB1 (zinc finger and BTB domain containing 1): located in, IDA PMID:20797634
- ATRX (ATRX chromatin remodeler): located in, IDA; IPI PMID:12953102; IEA
- NUP98 (nucleoporin 98 and 96 precursor): located in, IDA PMID:28221134
- DAXX (death domain associated protein): located in, IDA; IPI PMID:12953102
- GEMIN6 (gem nuclear organelle associated protein 6): located in, IDA; IDA PMID:11748230
- GEMIN7 (gem nuclear organelle associated protein 7): located in, IDA PMID:12065586
- NCOR2 (nuclear receptor corepressor 2): located in, IDA PMID:16030140; IEA
- CREBBP (CREB binding lysine acetyltransferase): located in, IDA; IDA PMID:15488321
- ZBTB16 (zinc finger and BTB domain containing 16): located in, IDA PMID:19648967; IDA PMID:24359566; IEA
- CREB3 (cAMP responsive element binding protein 3): located in, IDA PMID:18391022
- ARIH1 (ariadne RBR E3 ubiquitin protein ligase 1): located in, IDA PMID:23059369
- CREBRF (CREB3 regulatory factor): located in, IDA PMID:18391022; IEA
- CDKN2A (cyclin dependent kinase inhibitor 2A): colocalizes with, IDA PMID:10360174
- PQBP1 (polyglutamine binding protein 1): is active in, IBA
- SKI (SKI proto-oncogene): located in, IDA; IDA PMID:12874272
- USP7 (ubiquitin specific peptidase 7): located in, IDA; HDA PMID:16791210
- MSANTD1 (Myb/SANT DNA binding domain containing 1): is active in, IBA
- TP53 (tumor protein p53): colocalizes with, IDA PMID:10360174
- HIPK2 (homeodomain interacting protein kinase 2): located in, IDA PMID:12874272; TAS PMID:14626429; IDA PMID:33591310
- GFI1 (growth factor independent 1 transcriptional repressor): located in, IDA PMID:11060035
- UBOX5 (U-box domain containing 5): located in, IDA PMID:11274149
- ZFHX3 (zinc finger homeobox 3): located in, IDA PMID:24651376
- SRRT (serrate, RNA effector molecule): is active in, IBA
- SATB1 (SATB homeobox 1): located in, IDA; IDA PMID:33513338

Genes annotated directly: located in, IDA (243):
PBX1, SNRPA1, LSG1, DSN1, BANP, CLK2, AGL, PTK6, CENPC, GNL3, MAML2, SLTM, HOXA4, UBE2O, BCL11A, RNF169, TELO2, SCRT1, ERCC6, RAD50, PTPN23, NSMCE2, PCNP, PRPF40B, PPME1,
SAP18, CENPB, KLHDC2, BRCA1, RANBP9, TCF20, PLXDC2, ZNF239, YY1, TRIM22, ICE2, RORC, OGFOD2, EYA1, XPA, WRAP53, CBX6, INCENP, RGS10, ZIC2, GSDMA, COIL, REXO1, SUMO2, NMNAT1,
CNOT7, IRF2BPL, LYRM4, PRDM8, TERF1, PNMA8A, PARG, MED7, SMCHD1, CALML6, ELF4, AMER1, KIF18B, ALX1, ZC3H8, PPARA, UBE2M, NUFIP2, EAF1, ZNF470, SETBP1, TDP2, HIPK3, MCIDAS, FOXC2,
FOXF2, BNC2, METTL3, CCNL1, EXO1, NELFA, IGHMBP2, PARP1, UBN1, MESD, GON4L, PAPOLG, MAGEA11, SMAD6, FANCD2, NOCT, MYO1C, KNL1, MDC1, STAT4, PSMA1, TERF2, SUDS3, VIRMA, TOPBP1,
ACD, MAU2, CBX1, MKNK2, AMER3, EHMT1, PPP1R10, NFATC1, HOXC10, TPP2, CLIC3, PRDM16, ELF2, PSMB7, INTS13, TKT, NPAT, WWTR1, SCAF11, NELFCD, DRG1, HDLBP, INO80B, CGAS, CDKN1A,
EPC1, PRDM15, CRTC1, ZBTB4, SNRPD3, GTF3C6, STAG1, RAD18, SH3BP5, INAVA, FBXL3, CENPI, RPA2, USP15, LSM11, RAD9A, SUGT1, FLI1, L3MBTL1, ZNF778, SAGE1, ELL, NCOA2, RAPGEF5, PARP11,
HELB, CENPT, HIVEP1, LAGE3, ESRP1, APOL6, FAAP20, MAMLD1, NOP10, TCF7L2, RNF168, CSTF2, ARNT, HIF1A, SUZ12, CCNDBP1, SBF1, STK4, IKZF4, SPAG5, NUDT21, NR1D1, BECN1, YARS1, ZNF350,
THRB, RNF4, GATA4, ABRAXAS1, PPP2R3C, PABIR1, POLE2, SAFB2, PML, ATMIN, INTS12, FGF2, ISX, PRDM5, SRCAP, ABL1, CENPO, DDX20, INTS7, TONSL, CBX3, POLR3G, DCLRE1B, GEMIN2, KDM5A,
CDT1, NAA15, DDI2, CHAMP1, XRRA1, ASH1L, APBB3, SUGP2, SIM2, HOXA10, ERCC4, CCAR2, AFF4, GEMIN4, ATF7IP, HMBOX1, H1-0, PPWD1, TINF2, INO80, NELFE, ICE1, RNF34, AHCTF1, ZNF174,
GLIS1, GTF2B, RERE, BHLHE40, ZBTB20, MED19, TLE2, STAP1, PARP3, DGCR8, RALBP1, DBF4, DTX1, TRIP4, KCTD13, USP28, HOXB7, PIR

Genes annotated directly: located in, IDA; IEA (9):
- PLAGL1 (PLAG1 like zinc finger 1)
- SUMO3 (small ubiquitin like modifier 3)
- SMN1 (survival of motor neuron 1, telomeric)
- SMNDC1 (survival motor neuron domain containing 1)
- RNF2 (ring finger protein 2)
- CBX4 (chromobox 4)
- SP100 (SP100 nuclear body protein)
- SUMO4 (small ubiquitin like modifier 4)
- TP53BP1 (tumor protein p53 binding protein 1)

Genes annotated directly: located in, ISS; IEA (4):
- AIRE (autoimmune regulator)
- F8A1 (coagulation factor VIII associated 1)
- RGS14 (regulator of G protein signaling 14)
- RNF112 (ring finger protein 112)

Genes annotated directly: located in, IEA (15):
BMI1 CELF3 EIF4E HABP4 HHEX HR PHC1 PLAG1 RING1 SENP2 SF1 SYMPK TOLLIP TRIM8 UBE2I

Genes annotated directly: is active in, IBA | located in, IDA (6):
- BABAM1 (BRISC and BRCA1 A complex member 1)
- LSM10 (LSM10, U7 small nuclear RNA associated)
- RMI1 (RecQ mediated genome instability 1)
- SNAPC2 (small nuclear RNA activating complex polypeptide 2)
- UIMC1 (ubiquitin interaction motif containing 1)
- ZWINT (ZW10 interacting kinetochore protein)

Complexes and other annotated entities (1):
- DAXX-ATRX histone H3-specific chaperone complex: located in, IPI PMID:12953102
